Organism: Schizosaccharomyces pombe
Source: Gene Ontology annotations
Aspect: molecular function
Evidence codes: IBA biological aspect of ancestor; IEA electronic annotation

Genes annotated directly (1):
- spa1: enables, IEA; IBA

GO term: ornithine decarboxylase inhibitor activity
Binds to and stops, prevents or reduces the activity of ornithine decarboxylase.
Identifier: GO:0008073
Parent terms: is a enzyme inhibitor activity; is a ornithine decarboxylase regulator activity
